Gene list: PMC5668879 F10
Species: Homo sapiens
Database: Enrichr library PFOCR Pathways 2023
Study: PMC5668879
Set type: genes read from a pathway figure of a published paper
Resource: https://pfocr.wikipathways.org/

Genes (9):
- ADH4 (alcohol dehydrogenase 4 (class II), pi polypeptide)
- DLL4 (delta like canonical Notch ligand 4)
- ETS1 (ETS proto-oncogene 1, transcription factor)
- FABP4 (fatty acid binding protein 4)
- FOXO1 (forkhead box O1)
- MTOR (mechanistic target of rapamycin kinase)
- RAF1 (Raf-1 proto-oncogene, serine/threonine kinase)
- STRA6 (signaling receptor and transporter of retinol STRA6)
- VEGFA (vascular endothelial growth factor A)
